Compound: CHLORPROPHAM
Species: Homo sapiens
Database: Probes & Drugs

Targets (4):
- RORC (RAR related orphan receptor C): biochemical pActivity 4.95
- FTL (ferritin light chain): biochemical pActivity 4.45
- HPGD (15-hydroxyprostaglandin dehydrogenase): biochemical pActivity 4.9
- ALOX15 (arachidonate 15-lipoxygenase): biochemical pActivity 4.5
